Organism: Rattus norvegicus
Source: Rat Genome Database disease ontology annotations
Evidence codes: ISO sequence orthology

Genes annotated directly (1):
- Ccl26 (C-C motif chemokine ligand 26): ISO PMID:22206772

Disease: Eosinophilic Pustular Folliculitis
Identifier: DOID:9003778
Synonyms: Ofuji's disease; Ofuji disease
Parent terms: is a vesiculobullous skin disease; is a folliculitis; is a Eosinophilia
